Disease: adult hypophosphatasia
Species: Homo sapiens
Database: Alliance of Genome Resources disease annotations
Description: A hypophosphatasia that has material basis in a heterozygous or compound heterozygous mutation of the ALPL gene on chromosome 1p36.12.
Identifier: DOID:0110913
Synonyms: mild hypophosphatasia
Parent terms: is a hypophosphatasia
Evidence codes: IAGP association of genotype and phenotype; IEA electronic annotation

Associated genes (1):
- ALPL (alkaline phosphatase, biomineralization associated): implicated via orthology, IEA based on Alpl (Mmu) | implicated, IAGP
